PARVA (Homo sapiens): relations recorded in curated interaction databases

PARVA interacts with ACTA1 (HPRD) [PMID 11171322]; ACTB (BioGRID) [PMID 30367047]; APP (BioGRID) [PMID 21832049]; ATG16L1 (BioGRID) [PMID 37689310]; ATXN3 (IntAct) [PMID 32814053]; CARM1 (BioGRID) [PMID 22863883]; CCNB1 (IntAct/BioGRID) [PMID 28514442, 33961781]; CDC5L (IntAct/BioGRID) [PMID 20467437]; CDH1 (BioGRID) [PMID 25468996]; CFTR (IntAct) [PMID 36012204]; CHMP2A (BioGRID) [PMID 26344197]; CMTR2 (BioGRID) [PMID 26344197]; CORO1B (BioGRID) [PMID 22863883]; CREB1 (BioGRID) [PMID 33961781]; CRMP1 (BioGRID) [PMID 22863883]; DDX17 (BioGRID) [PMID 26344197]; DDX47 (IntAct/BioGRID) [PMID 26186194, 28514442]; DHX36 (IntAct/BioGRID) [PMID 17353931]; DPH5 (BioGRID) [PMID 26344197]; EFTUD2 (BioGRID) [PMID 28515276]; ELAVL1 (BioGRID) [PMID 19322201]; EMC8 (BioGRID) [PMID 35271311]; ENKD1 (IntAct) [PMID 32296183]; FBXO32 (BioGRID) [PMID 33462405]; FBXW7 (BioGRID) [PMID 33658012].
PARVA interacts with FERMT1 (BioGRID) [PMID 25086068]; FERMT2 (BioGRID) [PMID 25086068]; FERMT3 (BioGRID) [PMID 25086068]; GABRE (BioGRID) [PMID 33961781]; GBF1 (BioGRID) [PMID 31519766]; GCA (IntAct/BioGRID) [PMID 26186194, 28514442]; GCNT1 (IntAct) [PMID 23027862]; HNMT (BioGRID) [PMID 35831314]; HNRNPH2 (BioGRID) [PMID 35831314]; HRAS (BioGRID) [PMID 30639242]; HSPB2 (IntAct/BioGRID) [PMID 26465331]; HSPH1 (BioGRID) [PMID 22863883]; ILK (IntAct/BioGRID/HPRD) [PMID 11331308, 12432066, 16189514, 17353931, 17553790, 21516116 and 19 more]; IQGAP1 (IntAct/BioGRID) [PMID 26186194, 28514442, 33961781]; KIF14 (BioGRID) [PMID 31586073]; KRAS (BioGRID) [PMID 30639242]; LIMS1 (IntAct/BioGRID/HPRD) [PMID 11331308, 12432066, 26186194, 28514442, 33961781, 35831314]; LIMS2 (BioGRID) [PMID 33961781]; LPXN (IntAct/BioGRID) [PMID 28514442, 33961781]; MAP2K1 (HPRD) [PMID 15353548]; MAPK3 (IntAct/BioGRID) [PMID 32707033]; MILR1 (BioGRID) [PMID 33961781]; MLH1 (IntAct/BioGRID) [PMID 20706999]; MOCOS (IntAct/BioGRID) [PMID 21516116, 25416956, 26186194, 28514442, 33961781]; NFE2L1 (IntAct/BioGRID) [PMID 27107012].
PARVA interacts with OGT (BioGRID) [PMID 32994395]; OSBP (BioGRID) [PMID 22863883]; OTUD6B (BioGRID) [PMID 22863883]; PARVB (IntAct/BioGRID) [PMID 26186194, 28514442, 33961781]; PLEKHA4 (BioGRID) [PMID 31091453]; PLS1 (BioGRID) [PMID 35831314]; PML (BioGRID) [PMID 34795231]; PPAT (BioGRID) [PMID 22863883]; PRKN (BioGRID) [PMID 35256949]; PXN (IntAct/DIP/BioGRID/HPRD) [PMID 11134073, 18508764, 18940607]; RAB11A (BioGRID) [PMID 37232246]; RAC1 (BioGRID) [PMID 31871319]; RAC2 (BioGRID) [PMID 31871319]; RHOQ (BioGRID) [PMID 31871319]; RNF4 (BioGRID) [PMID 29180619]; RSU1 (IntAct/BioGRID) [PMID 22863883, 26186194, 26344197, 28514442, 33961781]; SEC24C (BioGRID) [PMID 22863883]; SNCA (BioGRID) [PMID 36634849]; SNW1 (IntAct/BioGRID) [PMID 20467437]; SOX2 (IntAct/BioGRID) [PMID 23667531]; TANK (IntAct/BioGRID) [PMID 30561431]; TBC1D17 (BioGRID) [PMID 22863883]; TRIM67 (BioGRID) [PMID 36215168]; UBE3A (IntAct/BioGRID) [PMID 21900206]; UBQLN1 (IntAct/BioGRID) [PMID 21516116].
PARVA interacts with UGP2 (BioGRID) [PMID 22863883]; VPS11 (IntAct/BioGRID) [PMID 26186194, 28514442, 33961781]; ZBTB2 (BioGRID) [PMID 33961781]; ZRANB1 (BioGRID) [PMID 33853758]; ZRANB2 (BioGRID) [PMID 22863883].
PARVA is in a complex with ILK (CORUM) [PMID 20717960]; LIMS1 (CORUM) [PMID 20717960]; LIMS2 (CORUM) [PMID 20717960].